hsa-miR-151a-5p
Homo sapiens, DIANA-TarBase v9

Targets supported by CLASH (2):
- SKP1 (S-phase kinase associated protein 1)
- SMYD1 (SET and MYND domain containing 1)

Targets supported by CLASH, PAR-CLIP (1):
- NUFIP2 (nuclear FMR1 interacting protein 2)

Targets supported by Chimeric fragments (1):
EPRS1

Targets supported by Chimeric fragments, HITS-CLIP, PAR-CLIP (1):
- RACGAP1 (Rac GTPase activating protein 1)

Targets supported by Chimeric fragments, Luciferase Reporter Assay, PAR-CLIP (1):
ARHGDIA

Targets supported by Chimeric fragments, PAR-CLIP (3):
SENP5, FAM171B, YOD1

Targets supported by HITS-CLIP (196):
PSMA6, ENSG00000244255, RNF139, CSPG4, FRMD4A, ARMC8, MCM6, MIGA1, TLN2, SELENOF, SLC9A3, HOMER1, CYP1B1, BRD2, WDFY3, TIMP2, ENSG00000285991, PBRM1, PRPF38B, EIF3CL, NCKAP1, PIK3CG, RAN, CYFIP1, CORO1C,
APLNR, INTS14, CAPN2, ASH1L, NAA25, CCDC158, SMARCC1, PPP4R1, WDR90, APBB3, FGFR1, SLC35G2, SIAH1, PDZD4, PPWD1, SPRY2, ENSG00000258790, CNKSR3, DGKG, GOT1, LMTK1, PDPK1, PHF2, TRUB2, LYSET,
TRIM37, MVP, RAB2B, LAMP5, PRRC2B, ESYT2, NBR1, EXOC1, ENSG00000272617, SLC12A5, NAV2, EIF4ENIF1, SUZ12, YARS1, PAFAH1B1, NPAS1, GTF2B, C19orf12, PIGK, STK38, CALB2, NNAT, LRP11, PLXNA4, MIMS1,
RALBP1, SYT7, ENSG00000256646, SOBP, RASA3, WDR73, GGNBP2, SNX5, ARF4, CAMK2A, BARD1, PHF12, AKR1A1, MEF2A, MADD, HELQ, GAPDH, NLE1, AKT3, RPS16, MRPL44, BZW2, SSX2IP, LRPPRC, GCC2,
COMT, RACK1, EPS15, DNAH11, NECTIN3, CLIP1, CBY1, TAOK1, ARL8B, PEX5L, CPSF3, PNISR, PDGFA, JAGN1, WWC3, EP300, SLC1A4, GET4, FANCF, RASA2, UGGT1, P4HA1, CDK17, DCPH1, CEP72,
PDF, FRY, RETREG1, GRIN1, IGSF11, PSMA2, SPCS3, TBC1D31, ARFGEF2, PALM2AKAP2, GAPVD1, EXOC4, JAK1, PKIA, LRRCC1, VPS13A, C2, CUEDC1, CEP290, JPH4, CPNE3, AKAP6, SESN1, EDRF1, MLLT11,
DHX40, SLC9A6, HAUS7, DNAJC13, FXYD6, KCNJ2, PRKCE, HERPUD2, MTCH2, ACOT7, TTN, KDM5A, BHLHE41, CREB1, SETD3, FXYD6-FXYD2, ATP11B, NEK10, TGFBR1, MCU, MECOM, TMEM109, PRKRA, TCEA1, DLC1,
CSDE1, TGIF2-RAB5IF, CREM, ELF2, IMMT, DPP8, RBM24, PLEKHA8, XPOT, RAB5IF, MET, CNTROB, BPTF, PLPPR5, MLLT10, RNF19A, DCUN1D5, GCA, DDX21, CLCN4, EIF3C

Targets supported by HITS-CLIP, Luciferase Reporter Assay (2):
- CASZ1 (castor zinc finger 1)
- OTUB1 (OTU deubiquitinase, ubiquitin aldehyde binding 1)

Targets supported by HITS-CLIP, Luciferase Reporter Assay, Western Blot (1):
- MPL (MPL proto-oncogene, thrombopoietin receptor)

Targets supported by HITS-CLIP, PAR-CLIP (120):
ADAR, ADIPOR2, ADO, AHDC1, AKAP11, ARAF, ARHGAP35, ARHGEF11, ARID2, ASB1, ATG4B, ATP1A1, ATPAF1, BCAR1, BIRC6, BMI1, CAMK1D, CELF1, CHD6, CKAP5, CNIH4, CSNK1A1, DCBLD2, DHX9, DNMBP,
DPY19L4, DSP, DYRK1A, EEF2, EPC1, FAM120A, FANCA, FASN, FBXL19, FN1, FOXJ2, FSCN1, FUBP1, FZD5, GEMIN5, GTF3C2, HIVEP2, IRS2, KAT7, KIF13A, KIF2C, KMT2A, LONP1, MCM7, MED13L,
METRNL, MIDEAS, MKNK2, MYCBP2, MYO5A, NAV1, NCOA3, NCOA6, NELFE, NFAT5, NIPA1, NISCH, NUP155, NUP214, PACS2, PAK1, PAK2, PCNX1, PHAF1, PIEZO1, PIK3C3, PLEC, PLEKHG2, PLXNA1, PRKACA,
PSME3IP1, PSME4, PTPN14, QDPR, RAB14, RBBP6, RBM4, RPL26, SEC31A, SESN3, SETD1A, SF3B1, SHMT2, SIN3A, SLC38A1, SLMAP, SMG7, SMG8, SPOPL, SRRM1, SSH1, STT3A, SUPV3L1, SYBU, TBC1D16,
TGOLN2, THOC2, TMEM168, TNRC6B, TOMM70, TOP2A, TPGS2, UBQLN1, UBR4, UBR5, WAC, WEE1, XPO5, XPO7, XPR1, XRN1, ZER1, ZFHX4, ZNF106, ZNF609

Targets supported by HITS-CLIP, PAR-CLIP, qCLASH (5):
- LYPD3 (LY6/PLAUR domain containing 3)
- NPEPPS (aminopeptidase puromycin sensitive)
- PSMB2 (proteasome 20S subunit beta 2)
- DHX15 (DEAH-box helicase 15)
- HIPK2 (homeodomain interacting protein kinase 2)

Targets supported by HITS-CLIP, TRAP (1):
MYC

Targets supported by HITS-CLIP, qCLASH (6):
- MDH1 (malate dehydrogenase 1)
- TJP1 (tight junction protein 1)
- TPM3 (tropomyosin 3)
- CRTC3 (CREB regulated transcription coactivator 3)
- ATXN10 (ataxin 10)
- CRIM1 (cysteine rich transmembrane BMP regulator 1)

Targets supported by Luciferase Reporter Assay (3):
- E2F6 (E2F transcription factor 6)
- IL1RAPL1 (interleukin 1 receptor accessory protein like 1)
- SOX17 (SRY-box transcription factor 17)

Targets supported by Luciferase Reporter Assay, PAR-CLIP (3):
MAPK1, N4BP1, TEX261

Targets supported by PAR-CLIP (2535):
AAAS, AACS, AAK1, AARS1, ABCA2, ABCB9, ABCC1, ABCC10, ABCC2, ABCC5, ABCF2, ABHD12, ABHD15, ABHD17B, ABI2, ABL1, ABL2, ABRAXAS2, ABT1, ACACA, ACADVL, ACLY, ACO1, ACP2, ACTB,
ACTN1, ACTN4, ACTR1A, ACVR1B, ADAM19, ADAT2, ADCY3, ADCY6, ADCY9, ADGRB2, ADGRE5, ADGRL1, ADGRL2, ADISSP, ADM2, ADNP, ADNP2, ADORA1, AEN, AFDN, AFF4, AFG3L2, AGAP2, AGBL5, AGO2,
AGO3, AGPAT4, AGPAT5, AGTRAP, AHCTF1, AHNAK2, AIMP1, AKAP13, AKAP17A, AKAP8L, AKT2, ALAS1, ALDH3A2, ALG8, ALS2, AMFR, AMMECR1L, AMOTL2, ANAPC5, ANGEL1, ANGEL2, ANKHD1-EIF4EBP3, ANKIB1, ANKRD11, ANKRD13C,
ANKRD17, ANKRD24, ANKRD40, ANKRD52, ANKS6, ANLN, ANO1, ANO6, ANP32A, ANP32B, ANTXR1, ANXA1, ANXA11, AOC3, AP1B1, AP1M2, AP2A1, AP2A2, AP2B1, AP2M1, AP3D1, AP4B1, AP4E1, AP5M1, APC,
APEH, APEX2, APH1A, APIP, APLP2, APOBEC3F, APP, APRT, AR, ARAP1, ARAP2, ARAP3, ARF3, ARFGAP2, ARFGEF1, ARFGEF3, ARHGAP1, ARHGAP17, ARHGAP23, ARHGAP27, ARHGAP29, ARHGAP33, ARHGAP39, ARHGDIB, ARHGEF10L,
ARHGEF12, ARHGEF25, ARID1A, ARID1B, ARID3A, ARID3B, ARID5A, ARID5B, ARK2N, ARL2, ARL3, ARL4C, ARL6IP4, ARL6IP6, ARMC1, ARMC7, ARMCX3, ARNT, ARPC4, ARRB2, ARRDC1, ARSK, ASCC2, ASCC3, ASF1B,
ASNS, ASRGL1, ATAD2, ATAD2B, ATAT1, ATF1, ATF4, ATF5, ATF6, ATF7, ATG13, ATG16L1, ATG2B, ATG9A, ATL2, ATL3, ATN1, ATP13A1, ATP13A2, ATP2A2, ATP2B1, ATP5F1A, ATP5F1D, ATP5IF1, ATP5MC2,
ATP6AP1, ATP6V0B, ATP6V0E1, ATP6V0E2, ATP8B2, ATP8B3, ATP9A, ATR, ATRAID, ATRN, ATRX, ATXN1L, ATXN2L, ATXN3, ATXN7-1, ATXN7L1, ATXN7L2, ATXN7L3B, AVL9, AXL, B4GALNT1, B4GALT1, B4GALT2, B4GALT3, B4GALT5,
BACE1, BACE2, BAG3, BAG4, BAG5, BAG6, BAHCC1, BAHD1, BAIAP2L1, BAZ1B, BAZ2A, BAZ2B, BBC3, BBS2, BBX, BCAP29, BCAR3, BCAS2, BCAT2, BCCIP, BCL11B, BCL2L1, BCL2L11, BCL2L12, BCL2L13,
BCL7B, BCL9, BCL9L, BCOR, BCORL1, BEGAIN, BEND3, BFAR, BICD1, BICD2, BICRA, BLOC1S5, BLTP1, BLTP2, BLTP3A, BLVRB, BMP1, BNIP3, BOP1, BRD4, BRD7, BRI3, BRIX1, BRK1, BRPF3,
BRWD1, BSG, BSN, BTBD2, BTBD3, BTBD6, BTBD7, BTBD9, BTG2, BTG3, BTN3A2, C11orf68, C11orf96, C1orf216, C1orf52, C1QBP, C1QTNF6, C2CD2L, C2orf69, C3, C6orf89, C8orf33, CABIN1, CABLES1, CAD,
CADPS, CALCOCO1, CALM3, CALR, CALU, CAMSAP1, CAMSAP2, CAMSAP3, CAMTA2, CAND1, CANT1, CANX, CAPN1, CAPN15, CAPRIN1, CAPZA1, CARD10, CARHSP1, CASC3, CASK, CASP2, CASTOR2, CAVIN1, CBARP, CBL,
CBLB, CBLL1, CBX2, CBX3, CBX4, CBX5, CBX6, CCAR1, CCAR2, CCDC127, CCDC28B, CCDC71L, CCDC85C, CCDC86, CCNA2, CCND1, CCND2, CCNF, CCNG1, CCNI, CCNL1, CCNT1, CCNT2, CCNY, CCR5,
CCSER2, CCT3, CCT5, CD151, CD24, CD37, CD47, CD9, CDC20, CDC25A, CDC25B, CDC34, CDC37, CDC42BPG, CDC42EP3, CDC42EP4, CDC42SE1, CDC50A, CDC5L, CDC6, CDC7, CDCA2, CDCA5, CDCA7, CDCP1,
CDH24, CDK12, CDK13, CDK16, CDK19, CDK2, CDK5R1, CDK6, CDKN1A, CDKN3, CDS2, CDYL, CEBPB, CEBPZ, CELSR1, CELSR2, CELSR3, CEMIP2, CENPB, CENPF, CENPK, CEP170B, CEPT1, CERK, CERS2,
CFAP97, CFLAR, CGGBP1, CHAC1, CHCHD10, CHD1, CHD2, CHD3, CHD7, CHERP, CHID1, CHMP4B, CHP1, CHRAC1, CHST11, CHST15, CHTOP, CHUK, CIAO2B, CIC, CILK1, CIP2A, CIRBP, CIZ1, CKB,
CLCN3, CLDN12, CLDN4, CLDND1, CLK2, CLN6, CLPTM1, CLSTN1, CLSTN3, CLTB, CLTC, CLUH, CMPK1, CMTM3, CMTM6, CMTM7, CMTR1, CNBP, CNN2, CNNM2, CNOT1, CNOT11, CNOT12, CNOT3, CNOT6L,
CNOT8, CNPPD1, CNPY3, CNST, COL17A1, COL18A1, COL1A1, COL4A4, COL6A1, COLGALT1, COMMD1, COMMD7, COMTD1, COPA, COPS2, COPS4, COPS6, COPS7A, COPS7B, COPZ1, COQ8B, COQ9, CORO7, COTL1, COX10,
COX6A1, COX8A, CPA4, CPAP, CPEB3, CPEB4, CPNE1, CPNE2, CPSF6, CPSF7, CR1, CRAMP1, CRAT, CREBBP, CREBRF, CREBZF, CRTAP, CRTC2, CS, CSF1, CSK, CSNK1D, CSNK1E, CSNK1G2, CSNK1G3,
CSNK2A1, CSNK2B, CSRNP2, CSRP1, CSTF1, CSTF2T, CSTPP1, CTC1, CTDSPL2, CTNNA1, CTNNB1, CTNNBL1, CTSB, CTSD, CTTNBP2, CTU2, CUL4A, CUL4B, CUL7, CUTA, CUX1, CWC25, CXCL16, CXCL5, CXXC1,
CYB5R3, CYB5R4, CYB5R5, CYC1, CYCS, CYLD, CYP26B1, CYP51A1, DAB2, DAB2IP, DAG1, DAGLB, DAP, DAXX, DAZAP2, DBI, DCAF1, DCAF8, DCHS1, DCP2, DCPS, DCTN2, DCTN3, DCTN4, DCTN5,
DDA1, DDAH1, DDI2, DDIAS, DDIT4, DDOST, DDR1, DDX17, DDX23, DDX24, DDX28, DDX39A, DDX39B, DDX47, DDX54, DDX56, DDX6, DECR2, DEDD, DELE1, DENND11, DENND4B, DERL1, DERL2, DGAT1,
DGKD, DHCR24, DHCR7, DHDDS, DHRS11, DHX16, DHX30, DHX34, DHX37, DHX38, DIAPH1, DIAPH2, DIAPH3, DICER1, DIDO1, DIP2A, DLG1, DLG5, DLGAP2, DLGAP4, DLX4, DMAC2, DMBX1, DMKN, DMPK,
DMWD, DMXL1, DNAAF5, DNAJA3, DNAJB1, DNAJB12, DNAJB2, DNAJC2, DNAJC5, DNAJC7, DNASE1, DNHD1, DNM2, DNPEP, DOC2B, DOCK1, DOCK6, DOK1, DOK3, DOK4, DOLPP1, DOT1L, DPF2, DPP9, DR1,
DRC4, DSC2, DSC3, DSG2, DST, DTL, DUSP1, DUSP14, DUSP2, DUSP22, DUSP5, DUSP8, DVL1, DVL3, DYNC1H1, DYNLL1, DYNLL2, DYRK1B, DYRK2, DYSF, E2F1, E2F2, E2F3, EAF1, EARS2,
ECE1, EDC4, EDEM3, EEA1, EEF1B2, EEIG1, EFNA3, EFNB2, EFTUD2, EGFR, EGR1, EHBP1, EHD1, EHD2, EHD4, EID1, EIF1AD, EIF2S3, EIF3A, EIF3D, EIF3G, EIF3I, EIF4A1, EIF4A2, EIF4A3,
EIF4B, EIF4EBP1, EIF4EBP2, EIF4G1, EIF4G2, EIF4G3, EIF5, EIF5A, ELAPOR1, ELAVL1, ELF1, ELFN2, ELK3, ELK4, ELL, ELMO2, ELOF1, ELOVL5, ELOVL7, ELP3, EML3, ENAH, ENDOD1, ENO1, ENSA,
ENSG00000204422, ENSG00000249209, ENSG00000258674, ENSG00000260272, ENSG00000285304, ENSG00000285404, ENSG00000285827, ENTR1, ENTREP3, EP400, EPAS1, EPC2, EPG5, EPHA2, EPHB4, EPM2AIP1, EPN1, EPN3, EPOP, EPPK1, ERAL1, ERC1, ERCC2, ERCC3, ERF,
ERG28, ERGIC1, ERGIC3, ERI2, ERLIN2, ERRFI1, ESCO2, ESPL1, ESRP1, ESYT1, ETV3, ETV5, EVI5L, EVPL, EXOC7, EZH2, EZR, F11R, FADS2, FAM167A, FAM168B, FAM171A1, FAM193B, FAM20B, FAM217B,
FAM219A, FAM222B, FAM32A, FAM53B, FAM78A, FAM89B, FASTKD5, FAT1, FBLIM1, FBRS, FBRSL1, FBXL16, FBXL18, FBXL5, FBXO22, FBXO42, FBXO46, FBXO8, FBXW11, FBXW2, FBXW7, FCF1, FDPS, FDXR, FEM1A,
FEM1B, FEM1C, FGD6, FGFR2, FHIP1A, FHIP2A, FHOD1, FHOD3, FIGNL1, FIP1L1, FKBP15, FKBP4, FKBP8, FLNA, FLNB, FLNC, FLOT2, FLYWCH1, FNBP4, FNDC3A, FNIP1, FOS, FOSB, FOSL1, FOSL2,
FOXD4, FOXJ3, FOXK1, FOXK2, FOXM1, FOXP1, FOXP2, FOXP4, FOXRED2, FPGS, FRAS1, FRAT2, FSBP, FSTL3, FUBP3, FURIN, FUT4, FXR2, FYTTD1, FZD2, FZD6, FZD8, G3BP1, GAA, GABPB1,
GADD45A, GAL, GANAB, GAREM2, GAS2L1, GATA2, GATA6, GATAD2A, GATAD2B, GBF1, GBP2, GCC1, GCHFR, GCN1, GDA, GDI1, GDPD5, GEMIN4, GFPT1, GGA1, GGA3, GGCX, GID4, GIGYF1, GIGYF2,
GINS1, GINS3, GLA, GLB1L2, GLCCI1, GLG1, GLI2, GLMP, GLO1, GNA11, GNB2, GNG12, GNL1, GNL3L, GNPAT, GNPDA1, GNPTAB, GNS, GON4L, GOSR2, GPALPP1, GPANK1, GPBP1L1, GPC2, GPI,
GPN1, GPR108, GPR161, GPRC5A, GPRC5D, GPS2, GRAMD1A, GRAMD1B, GRB2, GREB1L, GRIA1, GRIK5, GRINA, GRIPAP1, GRK2, GRPEL2, GRWD1, GSK3A, GSK3B, GSKIP, GSPT1, GTF2IRD1, GTF3C1, GTF3C4, GTPBP1,
GTPBP3, GTSF1, GYS1, H1-4, H2AX, H3C1, H3C10, H3C8, H6PD, HADHA, HAPSTR1, HARS1, HBP1, HCFC1, HCN2, HDAC3, HDAC6, HDGF, HDGFL2, HDLBP, HEATR6, HECTD4, HELZ2, HERC1, HERC2,
HERC4, HERPUD1, HEXA, HEYL, HGS, HIF1AN, HINFP, HIRA, HIST1H3B, HIVEP1, HK2, HLA-A, HLA-F, HM13, HMGA1, HMGB3, HMGXB4, HMMR, HNF1B, HNRNPC, HNRNPD, HNRNPF, HNRNPH3, HNRNPR, HOXA1,
HOXA3, HOXA5, HOXA9, HOXB3, HOXC11, HOXC6, HOXC8, HPS6, HR, HS1BP3, HS2ST1, HSD17B10, HSP90AA1, HSP90AB1, HSPA5, HSPA9, HSPB1, HSPBP1, HSPG2, HUWE1, HYCC2, HYOU1, HYPK, IBTK, ICE1,
ID1, ID3, IDH3G, IER5, IER5L, IFFO2, IFITM10, IFITM2, IFITM3, IFT70A, IGF1R, IGF2, IGF2BP2, IGF2BP3, IGFBP2, IGFBP4, IKZF2, IKZF4, IL1RAP, IL2RB, IL6ST, ILF2, ILK, ILRUN, IMPDH1,
IMPDH2, INCENP, INO80, INO80D, INPP1, INPP5A, INPPL1, INTS1, INTS13, INTS5, INVS, IP6K1, IP6K2, IPCEF1, IPO4, IPO5, IPO7, IQGAP1, IQGAP3, IQSEC1, IQSEC2, IRAK1, IRF2BP1, IRF2BP2, IRF2BPL,
ITGA5, ITGA7, ITGB8, ITIH5, ITM2C, ITPR3, ITPRID2, ITPRIP, ITPRIPL2, IVD, JARID2, JMJD1C, JMJD6, JPH1, JUN, JUND, JUP, KANK1, KANSL1, KANSL1L, KANSL2, KAT5, KAT6A, KAT6B, KCMF1,
KCNC3, KCNC4, KCND3, KCNH2, KCNJ6, KCNK3, KCNMA1, KCTD2, KDELR2, KDELR3, KDF1, KDM2A, KDM2B, KDM4B, KDM5B, KDM5C, KDM6B, KHDC4, KHSRP, KIAA1191, KIAA1549, KIAA2013, KIF1B, KIF1C, KIF22,
KIF2A, KIF3B, KIF3C, KIF4A, KIF5A, KIRREL1, KLF12, KLF16, KLF2, KLF7, KLF9, KLHDC3, KLHL11, KLHL17, KLHL18, KLHL21, KLHL22, KLHL26, KLHL28, KLHL29, KLHL42, KMT2B, KMT2C, KMT2D, KMT2E,
KPNA2, KPNA6, KPNB1, KRAS, KREMEN1, KRT8, KRTCAP2, KYAT1, LAMA3, LAMA5, LAMB3, LAMP1, LAPTM4A, LAPTM4B, LARP1, LARP4B, LARP6, LASP1, LAT2, LATS1, LATS2, LCLAT1, LCOR, LDHB, LDLR,
LDLRAD3, LDOC1, LENG8, LETMD1, LGMN, LIMD1, LIMS1, LIN7C, LINGO1, LITAF, LLGL2, LMAN2, LMBR1, LMNA, LMNB2, LMTK2, LOC112694756, LPCAT4, LPGAT1, LPP, LRCH4, LRP1, LRP4, LRP8, LRRC41,
LRRC49, LRRC58, LRRC59, LRRC8A, LRRC8C, LRRC8D, LSG1, LSM14B, LSM2, LTA, LTA4H, LTBP4, LUC7L2, LURAP1L, LUZP1, LY6K, LY86, LYPLA1, LYPLA2, LYSMD1, M6PR, MACC1, MAD2L1BP, MAFB, MAFF,
MAFG, MAGOH, MAL2, MAN1A2, MAN1B1, MAN2A2, MANEAL, MAP1B, MAP1S, MAP2K3, MAP3K1, MAP3K11, MAP3K13, MAP3K2, MAP3K20, MAP3K3, MAP3K7, MAP4, MAP4K4, MAP7, MAP7D1, MAP9, MAPK1IP1L, MAPK9, MAPKAP1,
MAPKAPK2, MAPRE1, MAPRE3, MARCHF2, MARCHF6, MARCHF7, MARCHF8, MARK2, MAST2, MAT2A, MATCAP1, MATR3, MAVS, MAX, MAZ, MBD3, MBD6, MBNL2, MBOAT7, MBTD1, MC1R, MCAM, MCL1, MCM10, MCM2,
MCM3AP, MCM5, MCM9, MCOLN1, MCPH1, MCUR1, MDC1, MDGA1, MDK, MDN1, MECP2, MED1, MED12, MED13, MED16, MED23, MED24, MED25, MED8, MEF2D, MEGF8, METTL16, METTL21A, MEX3C, MEX3D,
MFAP3, MGAT4B, MIA3, MIB1, MIB2, MICAL2, MICAL3, MICALL1, MICB, MICOS10, MID1, MID1IP1, MIEF1, MIS18A, MISP, MKI67, MKLN1, MKNK1, MLEC, MLLT1, MLLT6, MLXIP, MMGT1, MMP24OS, MMS22L,
MMUT, MNT, MOB1A, MOGS, MORF4L2, MPI, MPRIP, MRFAP1, MRGBP, MRI1, MRPL10, MRPL11, MRPL24, MRPL28, MRPL49, MRPS18B, MRPS2, MRPS23, MRPS34, MRPS35, MRTFA, MRTFB, MSANTD7, MSH6, MSI1,
MSI2, MSL1, MSL3, MSMP, MSN, MSRB3, MST1R, MT-CO1, MT-CO3, MT-CYB, MT-ND1, MT-ND2, MT-ND4, MTCH1, MTCL1, MTCL2, MTERF4, MTHFD2, MTMR11, MTMR14, MTPN, MTRNR2L8, MTRR, MTUS1, MUC5AC,
MUTYH, MX1, MXD1, MYBL2, MYBPC3, MYH10, MYH14, MYH9, MYL6, MYO10, MYO18A, MYO19, MYO1C, MYO9A, MYORG, MZT2B, NAA10, NAA30, NACA, NACC1, NACC2, NAF1, NAPA, NARS1, NAT10,
NBAS, NCAM2, NCAPD2, NCAPD3, NCAPH2, NCKAP5L, NCLN, NCOA5, NCOR1, NCOR2, NDFIP1, NDN, NDOR1, NDRG1, NDST1, NDUFA7, NDUFB8, NDUFC2, NDUFS8, NDUFV1, NECTIN1, NEDD1, NEDD4L, NEDD8, NEK7,
NELFA, NELFB, NEO1, NES, NF1, NFE2L1, NFIC, NFIX, NFKB2, NFKBIL1, NFX1, NFYC, NGFR, NHSL1, NHSL3, NIBAN2, NIPA2, NIPSNAP1, NIPSNAP3A, NKD1, NKIRAS2, NKRF, NKX6-1, NLGN2, NLK,
NMRAL1, NOL4L, NOL6, NOMO1, NOP10, NOP2, NOP53, NOTCH2, NOTCH3, NPAS2, NPC1L1, NPDC1, NPHP3, NPLOC4, NPM3, NPRL3, NPW, NQO2, NR1D1, NR1D2, NR2F2, NR2F6, NR3C1, NR4A1, NR4A2,
NR5A2, NR6A1, NRBF2, NRBP1, NRBP2, NRP1, NRTN, NRXN3, NSD1, NSD2, NSD3, NT5C2, NTMT1, NUAK2, NUBP2, NUCLEOLIN, NUDT13, NUDT16, NUDT21, NUMB, NUMBL, NUP153, NUP188, NUP205, NUP210,
NUP58, NUSAP1, NUTF2, NXF1, NXN, OAS2, OAS3, OAZ1, OBI1, ODC1, OGA, OGDH, OLFM1, OPHN1, ORAI3, OS9, OSER1, OSGIN1, OST4, OTUD1, OTUD4, OXA1L, OXSR1, P3H1, P4HB,
PA2G4, PABIR1, PABPC1, PABPC4, PABPN1, PACS1, PACSIN2, PAK6, PALLD, PAMR1, PAN2, PAN3, PANK2, PANK3, PANX2, PARP1, PARP10, PARP16, PARP2, PASK, PAXBP1, PAXX, PBX4, PCDH1, PCDHGA12,
PCID2, PCM1, PCNX3, PCYT1A, PDCD6, PDCD6IP, PDCD7, PDE12, PDE3A, PDE4DIP, PDHB, PDIA4, PDLIM1, PDPR, PDS5A, PEDS1, PEDS1-UBE2V1, PELP1, PER1, PEX26, PEX6, PFAS, PFKFB2, PFKL, PFN2,
PGAP1, PGAP2, PGD, PGK1, PHACTR4, PHB1, PHC2, PHC3, PHF20L1, PHF3, PHF8, PHKA2, PHKB, PHLDA1, PHLDB1, PHLDB3, PHLPP2, PHOSPHO1, PHRF1, PI4K2A, PI4KB, PIAS1, PIDD1, PIGO, PIGS,
PIGU, PIGZ, PIK3CB, PIM3, PIP4K2B, PIP5K1A, PISD, PITPNM1, PKM, PLAGL1, PLAGL2, PLAUR, PLBD2, PLCB3, PLCD3, PLCG1, PLD2, PLEKHA3, PLEKHA4, PLEKHA6, PLEKHG3, PLEKHG5, PLEKHH3, PLEKHM1, PLEKHM2,
PLEKHO2, PLIN3, PLLP, PLOD1, PLPP1, PLPP5, PLS3, PLXNB2, PMF1-BGLAP, PML, PMP22, PNP, PNPLA6, PNPO, POC1B-GALNT4, PODXL, POFUT1, POGLUT1, POGZ, POLD1, POLD2, POLD4, POLE, POLK, POLL,
POLR1C, POLR2A, POLR2C, POLR2F, POLR3D, POLRMT, POMK, POR, POU2F1, POU2F2, PPAN, PPAN-P2RY11, PPARD, PPARGC1A, PPARGC1B, PPIA, PPIE, PPIL1, PPM1E, PPM1G, PPME1, PPP1R10, PPP1R11, PPP1R13B, PPP1R15B,
PPP1R26, PPP1R37, PPP1R9B, PPP2CA, PPP2R1A, PPP2R5A, PPP2R5C, PPP2R5D, PPP3CA, PPP4C, PPRC1, PPTC7, PRAG1, PRCC, PRDM2, PRDM4, PRDX1, PREB, PRKAA1, PRKAB2, PRKACB, PRKAG2, PRKAR1A, PRKAR1B, PRKAR2A,
PRKCA, PRKD2, PRKDC, PRLR, PROSER2, PRPF4, PRPF8, PRR11, PRR12, PRR14, PRR14L, PRR36, PRRC2A, PRRG1, PRSS23, PRSS36, PSAP, PSENEN, PSMA7, PSMB6, PSMC2, PSMC4, PSMD11, PSMD3, PSMD8,
PSMF1, PSPC1, PSRC1, PTBP1, PTBP3, PTCD1, PTCD3, PTCH1, PTCH2, PTGFRN, PTP4A2, PTPA, PTPN1, PTPN11, PTPN21, PTPN23, PTPRF, PTPRJ, PTPRK, PTPRS, PTRH2, PTTG1IP, PUM1, PUM2, PURA,
PWWP2A, PXN, PYGB, QARS1, QKI, QPCTL, QSOX1, RAB10, RAB11B, RAB11FIP2, RAB13, RAB15, RAB2A, RAB5B, RAB5C, RAB6A, RAB7A, RAB8A, RABEP1, RAC3, RAD9A, RAET1E, RAF1, RALGAPB, RALY,
RANBP10, RANBP6, RANGAP1, RAP1GAP2, RAP1GDS1, RAPGEF1, RAPH1, RARA, RARG, RASIP1, RASL10B, RASSF1, RASSF3, RB1, RBBP5, RBBP7, RBFOX2, RBM12, RBM14, RBM17, RBM25, RBM26, RBM28, RBM3, RBM38,
RBM4B, RBMX, RBMXL1, RBPMS2, RBSN, RC3H1, RC3H2, RDX, RECK, REL, RELA, RER1, RERE, RETREG2, RETREG3, REXO1, RFC1, RFWD3, RFX1, RGL2, RGMB, RGP1, RGS1, RGS16, RGS2,
RGS3, RHEB, RHEBL1, RHOA, RHOB, RHOBTB2, RHOF, RIC8A, RIN1, RIPK2, RLF, RLIM, RMDN3, RMND5A, RNASEH1, RNF10, RNF115, RNF123, RNF145, RNF169, RNF19B, RNF214, RNF216, RNF24, RNF26,
RNF31, RNF4, RNF40, RNF44, RNFT2, RNH1, RNPEP, RNPEPL1, RNPS1, ROBO3, RPA1, RPL11, RPL24, RPL28, RPL37A, RPL8, RPN1, RPN2, RPRD1A, RPRD1B, RPRD2, RPRM, RPS19, RPS4X, RPS5,
RPS6, RPS6KA1, RPS6KA5, RPS6KB1, RPS7, RPS9, RPUSD2, RPUSD3, RRAGA, RREB1, RRM2, RRP12, RRP36, RSF1, RSL1D1, RTF1, RTF2, RTL10, RTL6, RTN3, RUBCN, RUSF1, RYBP, S100A11, S100A14,
S100A6, SACK1D, SACK1F, SACK1H, SACS, SAMD8, SAMD9, SAMSN1, SAR1A, SARAF, SAT1, SATB2, SBDS, SBF1, SBK1, SBNO2, SCAF1, SCAF11, SCAF4, SCAMP1, SCAMP3, SCAMP4, SCAP, SCARA3, SCD,
SCRIB, SCYL1, SDC4, SDCBP, SDHC, SDK1, SDR16C5, SEC16A, SEC23IP, SEC24A, SEC24D, SEC61A1, SEC63, SEH1L, SEL1L, SELENON, SEMA4B, SEMA6A, SEPTIN2, SEPTIN8, SERINC2, SERINC3, SERPINE2, SESN2, SET,
SETD1B, SETD5, SETD7, SETX, SEZ6L2, SF1, SF3A1, SF3B2, SF3B4, SFT2D2, SGMS1, SGPL1, SGSM3, SGTA, SH2B3, SH3BGRL3, SH3BP4, SH3PXD2A, SH3RF1, SHANK3, SHB, SHCBP1, SHISAL1, SHROOM3, SIK1,
SIK2, SIMC1, SIN3B, SIPA1L1, SIPA1L2, SIPA1L3, SIRT1, SKAP2, SKI, SKIC2, SKIL, SLAIN2, SLBP, SLC12A9, SLC16A1, SLC16A13, SLC16A14, SLC16A3, SLC16A7, SLC17A7, SLC17A9, SLC1A5, SLC22A5, SLC25A11, SLC25A3,
SLC25A33, SLC25A36, SLC25A38, SLC25A39, SLC29A1, SLC29A4, SLC2A1, SLC2A3, SLC2A4RG, SLC2A6, SLC30A6, SLC30A7, SLC35A2, SLC35A5, SLC35B1, SLC35B2, SLC35F6, SLC38A12, SLC38A2, SLC39A10, SLC39A13, SLC39A14, SLC39A6, SLC41A1, SLC44A1,
SLC4A2, SLC50A1, SLC52A2, SLC66A2, SLC67A2, SLC6A8, SLC6A9, SLC71A2, SLC75A1, SLC7A1, SLC7A5, SLC7A6, SLC8B1, SLC9A8, SLCO4A1, SLF1, SMAD3, SMAD7, SMARCA4, SMARCC2, SMCHD1, SMCR8, SMG1, SMG5, SMG6,
SMTN, SMYD5, SNAP29, SNAPC2, SNAPIN, SND1, SNF8, SNN, SNRK, SNRNP200, SNRNP70, SNRPB, SNRPC, SNRPD2, SNRPD3, SNW1, SNX11, SNX3, SNX8, SOAT1, SOCS5, SON, SORBS3, SORL1, SORT1,
SOWAHC, SOX11, SOX4, SP1, SP100, SP2, SP3, SP4, SP6, SPAG5, SPAG9, SPATA13, SPATA17, SPATA2, SPATA20, SPATA33, SPATA7, SPECC1L, SPEN, SPHK2, SPIN4, SPINDOC, SPINT1, SPNS1, SPNS3,
SPOCK2, SPPL3, SPR, SPRED2, SPRY4, SPTAN1, SQSTM1, SRC, SRCAP, SREBF1, SRGAP1, SRM, SRP14, SRPK2, SRPX2, SRRM2, SRRM3, SRSF7, SRSF8, SSB, SSBP4, SSH2, SSR2, SSRP1, SSU72,
ST14, ST3GAL2, ST6GALNAC4, STARD3, STARD7, STAU1, STIM1, STIM2, STIP1, STK11, STK17B, STK35, STK38L, STOML2, STOX2, STRADA, STRIP2, STRN4, STT3B, STX10, STX6, SUCLG1, SUCLG2, SUGP2, SULF2,
SUMO3, SUPT16H, SUPT4H1, SUPT5H, SVIL, SYAP1, SYDE1, SYDE2, SYMPK, SYNCRIP, SYNE3, SYNE4, SYNPO, SYNRG, SYP, SZRD1, SZT2, TAB2, TACC2, TAF6, TAGLN2, TALDO1, TANC2, TAOK2, TAOK3,
TAP2, TAPBP, TASOR, TASOR2, TAX1BP1, TBC1D13, TBC1D14, TBC1D17, TBC1D9, TBCD, TBX18, TBX3, TCERG1, TCF19, TCF20, TCF3, TCF4, TCF7L1, TCP1, TEAD1, TEAD2, TECR, TEDC2, TEF, TEFM,
TEK, TENM2, TENT4A, TENT5A, TEPSIN, TERF1, TET2, TET3, TEX264, TFAM, TFAP2A, TFAP4, TFE3, TFG, TFIP11, TFPI, TFRC, TGFBR2, TGIF1, THBS1, THOC5, THRA, THRAP3, THSD4, THUMPD3,
TIA1, TICRR, TIMM13, TIMM23, TINAGL1, TLCD1, TLCD3A, TLE3, TLK1, TLN1, TLR1, TM2D2, TM7SF2, TM9SF4, TMC2, TMCO1, TMED10, TMED7, TMED9, TMEM101, TMEM106C, TMEM115, TMEM120B, TMEM123, TMEM127,
TMEM129, TMEM131, TMEM138, TMEM145, TMEM170A, TMEM179B, TMEM184A, TMEM184B, TMEM185B, TMEM186, TMEM192, TMEM201, TMEM205, TMEM209, TMEM250, TMEM259, TMEM38B, TMEM39B, TMEM50B, TMEM59, TMEM60, TMEM63B, TMEM86B, TMEM87A, TMEM9,
TMEM92, TMPO, TMPPE, TMPRSS2, TMSB10, TMUB1, TMUB2, TNFAIP2, TNFRSF10B, TNFRSF12A, TNFRSF21, TNFSF9, TNKS2, TNPO2, TNRC18, TNRC6A, TNRC6C, TNS2, TNS3, TOB2, TOMM22, TOMM40, TOMM5, TONSL, TOP1,
TOR1AIP1, TOR1AIP2, TOR2A, TOR4A, TOX4, TP53, TP53I11, TP53INP2, TP53RK, TPD52L2, TPI1, TPP1, TPP2, TPST2, TPX2, TRAF6, TRAF7, TRAK1, TRAPPC11, TRAPPC14, TRAPPC3, TRDN, TRIB1, TRIB3, TRIM11,
TRIM25, TRIM27, TRIM36, TRIM54, TRIM8, TRIO, TRMT1, TRMT112, TRNP1, TRPM7, TRPS1, TSC2, TSC22D1, TSC22D3, TSLIG2, TSLIG3C, TSPAN14, TSPAN15, TSPAN3, TSPAN4, TSPAN9, TSPYL2, TSPYL4, TSR1, TTBK2,
TTC1, TTC17, TTC28, TTC33, TTC7B, TTF2, TTI1, TTLL12, TTYH3, TUBA1C, TUBA4A, TUBB, TUBB6, TUBG1, TUBGCP3, TUBGCP6, TUFM, TULP4, TUT1, TXLNG, TXN2, TXNDC5, TXNRD1, TYSND1, UBA1,
UBAP1, UBAP2L, UBASH3B, UBE2D3, UBE2H, UBE2I, UBE2L3, UBE2M, UBE2O, UBE2Q1, UBE2R2, UBE2W, UBE2Z, UBE3B, UBE3C, UBE4A, UBL5, UBL7, UBN1, UBN2, UBR1, UBR7, UBTF, UBXN11, UGT8,
UHMK1, ULK1, UNC119B, UNC13D, UNK, UPF1, UPF2, UQCR10, UQCRC1, URGCP, URI1, URM1, UROS, USF3, USP10, USP11, USP15, USP20, USP21, USP22, USP30, USP31, USP33, USP34, USP36,
USP46, USP48, USP5, USP54, USPL1, UXT, VAC14, VAMP2, VAMP3, VAMP7, VAMP8, VANGL1, VANGL2, VARS1, VASP, VAV2, VCL, VCP, VEGFC, VEZT, VGLL4, VIM, VKORC1, VMA22, VPS11,
VPS18, VPS25, VPS26B, VPS37C, VPS37D, VPS4B, VTA1, VWA1, WAPL, WASF1, WASF2, WASHC5, WBP11, WBP1L, WDCP, WDFY1, WDR1, WDR24, WDR26, WDR3, WDR33, WDR44, WDR46, WDR47, WDR5,
WDR75, WDR82, WDTC1, WFIKKN2, WHAMM, WIPF2, WIPI2, WIZ, WNK1, WRNIP1, WTIP, WWC1, WWP2, WWTR1, XAB2, XPNPEP3, XPO6, XRCC2, XRCC3, XRCC5, XRCC6, YDJC, YIF1A, YIPF3, YJU2,
YJU2B, YLPM1, YME1L1, YRDC, YTHDC2, YTHDF1, YTHDF2, YTHDF3, YWHAB, YWHAE, YWHAQ, YY1, ZBED1, ZBED4, ZBED5, ZBTB10, ZBTB20, ZBTB22, ZBTB34, ZBTB37, ZBTB39, ZBTB4, ZBTB7A, ZBTB8A, ZC3H12C,
ZC3H13, ZC3H7B, ZC3HAV1L, ZCCHC14, ZCRB1, ZDHHC5, ZDHHC6, ZDHHC9, ZFC3H1, ZFHX2, ZFHX3, ZFP30, ZFP36, ZFP36L1, ZFP36L2, ZFR, ZIC5, ZKSCAN8, ZMAT2, ZMIZ1, ZMIZ2, ZMYM2, ZMYM3, ZMYM4, ZNF142,
ZNF148, ZNF217, ZNF24, ZNF264, ZNF280B, ZNF281, ZNF292, ZNF318, ZNF319, ZNF333, ZNF347, ZNF362, ZNF384, ZNF385A, ZNF395, ZNF451, ZNF460, ZNF462, ZNF469, ZNF48, ZNF496, ZNF516, ZNF559-ZNF177, ZNF561, ZNF574,
ZNF584, ZNF592, ZNF598, ZNF619, ZNF621, ZNF638, ZNF646, ZNF652, ZNF655, ZNF678, ZNF687, ZNF689, ZNF70, ZNF706, ZNF724, ZNF74, ZNF740, ZNF761, ZNF768, ZNF770, ZNF8, ZNF805, ZNF81, ZNF85, ZNF850,
ZNF865, ZNF90, ZNFX1, ZNRD2, ZRANB1, ZSCAN25, ZSWIM6, ZSWIM8, ZXDC, ZZEF1

Targets supported by PAR-CLIP, qCLASH (14):
ACBD3 BRAF HMGB2 HSPA8 KLF6 KRT80 MAP3K9 PLK2 RCHY1 SEMA7A TGFBI TXNIP UGCG ZBTB41

Targets supported by qCLASH (28):
ALG3, ARHGEF6, DYNLT1, FMC1-LUC7L2, FTL, GNE, HGSNAT, IER3, IFT172, IMP4, MARK3, MRPS11, MT-ATP6, MT-CO2, MT-ND4L, PGGT1B, RPL13A, RPL14, RPLP0, SEC14L2, SERBP1, SGSM2, SLC4A7, STX12, TBCB,
TFPI2, ZBED6, ZYX
